Relations of Homo sapiens SMYD5 in curated interaction databases, through Pathway Commons

SMYD5 interacts with BRD4 (BioGRID) [PMID 32416067]; DCD (IntAct/BioGRID) [PMID 24981860]; HSPA8 (BioGRID) [PMID 32687490]; KIF5B (BioGRID) [PMID 35831314]; LMNA (BioGRID) [PMID 32344865]; MAP1LC3B (BioGRID) [PMID 33545068]; MAST1 (IntAct/BioGRID) [PMID 32707033]; MOV10 (BioGRID) [PMID 22658674]; MYO1C (BioGRID) [PMID 35831314]; NXF1 (BioGRID) [PMID 22658674]; PEA15 (IntAct/BioGRID) [PMID 30021884]; PRKN (BioGRID) [PMID 35256949]; RPS27A (BioGRID) [PMID 33961781]; TKFC (BioGRID) [PMID 33961781]; TMEM132A (IntAct/BioGRID) [PMID 26496610]; TRIM25 (BioGRID) [PMID 29117863]; TRIM28 (HPRD) [PMID 12682018]; TRIM67 (BioGRID) [PMID 36215168]; TUB (BioGRID) [PMID 33961781]; UBA52 (BioGRID) [PMID 33961781]; UBB (BioGRID) [PMID 33961781]; UBC (BioGRID) [PMID 33961781]; VHL (HPRD) [PMID 12682018]; WWOX (IntAct/BioGRID) [PMID 24981860]; XRCC5 (IntAct/BioGRID) [PMID 26496610].
SMYD5 interacts with ZNF417 (IntAct/BioGRID) [PMID 32296183]; ZNF430 (BioGRID) [PMID 33961781]; ZNF446 (BioGRID) [PMID 33961781]; ZNF587 (IntAct/BioGRID) [PMID 32296183].